Organism: Homo sapiens
Source: Enrichr library Rummagene kinases
Set type: gene sets mined from supplementary tables of open-access papers
Resource: https://rummagene.com/

Genes (72):
- CCND1 (cyclin D1)
- ATXN1 (ataxin 1)
- IGF2 (insulin like growth factor 2)
- RAF1 (Raf-1 proto-oncogene, serine/threonine kinase)
- PPP2R2C (protein phosphatase 2 regulatory subunit Bgamma)
- CDC37 (cell division cycle 37, HSP90 cochaperone)
- HSP90B1 (heat shock protein 90 beta family member 1)
- EPAS1 (endothelial PAS domain protein 1)
- TSC2 (TSC complex subunit 2)
- GSK3B (glycogen synthase kinase 3 beta)
- SORBS2 (sorbin and SH3 domain containing 2)
- EIF3E (eukaryotic translation initiation factor 3 subunit E)
- EZH2 (enhancer of zeste 2 polycomb repressive complex 2 subunit)
- CFD (complement factor D)
- BCL10 (BCL10 immune signaling adaptor)
- PDGFRB (platelet derived growth factor receptor beta)
- CHEK1 (checkpoint kinase 1)
- IRS1 (insulin receptor substrate 1)
- PALLD (palladin, cytoskeletal associated protein)
- TRIB3 (tribbles pseudokinase 3)
- NRAS (NRAS proto-oncogene, GTPase)
- GAB4 (GRB2 associated binding protein family member 4)
- PDK1 (pyruvate dehydrogenase kinase 1)
- INPP5D (inositol polyphosphate-5-phosphatase D)
- IRS2 (insulin receptor substrate 2)
- EIF3B (eukaryotic translation initiation factor 3 subunit B)
- MAP3K5 (mitogen-activated protein kinase kinase kinase 5)
- SSB (small RNA binding exonuclease protection factor La)
- FOXO3 (forkhead box O3)
- PDGFA (platelet derived growth factor subunit A)
- SRSF1 (serine and arginine rich splicing factor 1)
- TP53 (tumor protein p53)
- EIF3H (eukaryotic translation initiation factor 3 subunit H)
- HSP90AB1 (heat shock protein 90 alpha family class B member 1)
- GAB2 (GRB2 associated binding protein 2)
- PKD2 (polycystin 2, transient receptor potential cation channel)
- KRAS (KRas proto-oncogene, GTPase)
- AKT1 (AKT serine/threonine kinase 1)
- VIM (vimentin)
- PPP2R2B (protein phosphatase 2 regulatory subunit Bbeta)
- PIK3CA (phosphatidylinositol-4,5-bisphosphate 3-kinase catalytic subunit alpha)
- SYK (spleen associated tyrosine kinase)
- TSC1 (TSC complex subunit 1)
- EIF3G (eukaryotic translation initiation factor 3 subunit G)
- FGFR2 (fibroblast growth factor receptor 2)
- KDR (kinase insert domain receptor)
- PIK3C2B (phosphatidylinositol-4-phosphate 3-kinase catalytic subunit type 2 beta)
- PPARGC1A (PPARG coactivator 1 alpha)
- EGFR (epidermal growth factor receptor)
- GRB10 (growth factor receptor bound protein 10)
- RICTOR (RPTOR independent companion of MTOR complex 2)
- CDKN1B (cyclin dependent kinase inhibitor 1B)
- HIF1A (hypoxia inducible factor 1 subunit alpha)
- PIK3R1 (phosphoinositide-3-kinase regulatory subunit 1)
- YBX1 (Y-box binding protein 1)
- PKN2 (protein kinase N2)
- HSP90AB3P (heat shock protein 90 alpha family class B member 3, pseudogene)
- AKT1S1 (AKT1 substrate 1)
- ACLY (ATP citrate lyase)
- PHLPP1 (PH domain and leucine rich repeat protein phosphatase 1)
- GAB1 (GRB2 associated binding protein 1)
- EIF4EBP1 (eukaryotic translation initiation factor 4E binding protein 1)
- HSP90B2P (heat shock protein 90 beta family member 2, pseudogene)
- PPP2R1A (protein phosphatase 2 scaffold subunit Aalpha)
- TWIST1 (twist family bHLH transcription factor 1)
- PDGFC (platelet derived growth factor C)
- MAPK8IP1 (mitogen-activated protein kinase 8 interacting protein 1)
- FGFR3 (fibroblast growth factor receptor 3)
- PDGFD (platelet derived growth factor D)
- FYN (FYN proto-oncogene, Src family tyrosine kinase)
- WNK1 (WNK lysine deficient protein kinase 1)
- CDKN1A (cyclin dependent kinase inhibitor 1A)

Set: PMC4077731-pone.0100827.s005.xlsx-Table S2 AKT Gene List-Discovery Akt Pathway Gene List AKT1
Study: PMC4077731
